Organism: Saccharomyces cerevisiae
Source: YeastEnrichr library GO Biological Process 2018
Set type: genes annotated to a Gene Ontology biological process

Genes (11):
- AXL1 (Axl1p)
- AXL2 (Axl2p)
- BUD2 (GTPase-activating protein BUD2)
- BUD3 (Bud3p)
- BUD4 (Bud4p)
- BUD5 (Ras family guanine nucleotide exchange factor BUD5)
- ERV14 (cornichon family protein)
- ERV15 (Erv15p)
- PAN1 (actin cytoskeleton-regulatory complex protein PAN1)
- PEF1 (Pef1p)
- RSR1 (Ras family GTPase RSR1)

Gene set: axial cellular bud site selection (GO:0007120)
